Organism: Homo sapiens
Source: Enrichr library huMAP
Set type: proteins that physically interact with the named protein or belong to its complex
Resource: http://proteincomplexes.org/

Genes (40):
- RPL14 (ribosomal protein L14)
- RPS16 (ribosomal protein S16)
- RPL7 (ribosomal protein L7)
- RPLP2 (ribosomal protein lateral stalk subunit P2)
- RPL36 (ribosomal protein L36)
- RPL21 (ribosomal protein L21)
- NPM1 (nucleophosmin 1)
- RPS23 (ribosomal protein S23)
- RPL15 (ribosomal protein L15)
- RPS15A (ribosomal protein S15a)
- RPL8 (ribosomal protein L8)
- PES1 (pescadillo ribosomal biogenesis factor 1)
- RPS14 (ribosomal protein S14)
- RRP15 (ribosomal RNA processing 15 homolog)
- RPL35 (ribosomal protein L35)
- RPL34 (ribosomal protein L34)
- RPS19 (ribosomal protein S19)
- FAU (FAU ubiquitin like and ribosomal protein S30 fusion)
- RPS15 (ribosomal protein S15)
- PWP1 (PWP1 homolog, endonuclein)
- RPS11 (ribosomal protein S11)
- EBNA1BP2 (EBNA1 binding protein 2)
- RPS29 (ribosomal protein S29)
- RPL37 (ribosomal protein L37)
- RPS3A (ribosomal protein S3A)
- RPL18 (ribosomal protein L18)
- RPL38 (ribosomal protein L38)
- HNRNPU (heterogeneous nuclear ribonucleoprotein U)
- RPS25 (ribosomal protein S25)
- RPL23 (ribosomal protein L23)
- RPL19 (ribosomal protein L19)
- RPL23A (ribosomal protein L23a)
- NOLC1 (nucleolar and coiled-body phosphoprotein 1)
- RPS6 (ribosomal protein S6)
- RPL32 (ribosomal protein L32)
- RPLP1 (ribosomal protein lateral stalk subunit P1)
- RPLP0 (ribosomal protein lateral stalk subunit P0)
- NOP10 (NOP10 ribonucleoprotein)
- RPL13 (ribosomal protein L13)
- RPS27A (ribosomal protein S27a)

Set: RPL28
